Gene list: GOBP_REGULATION_OF_TRANSPORT
Species: Mus musculus
Database: MSigDB 2026.2.Mm, GO biological process
Description: regulation of transport
Exact source: GO:0051049

Members (1943):
Hcfc1, Dennd10, Pla2r1, Hspa8, Itgam, Abca8b, Capn3, Rab11fip3, Arhgap1, Inha, Cab39, Acaa2, Adrb2, Prl8a9, Akap7, Tsg101, Ager, Trpa1, Avpr1b, Cdh3, Amph, Riok2, Tunar, Unc119, Agtr1a,
Plscr1, Ccr2, Ndfip1, Hcrt, Use1, Btk, Surf4, Pmch, Cacng4, Hes1, Cbll1, Snapin, Itpr1, Kcnab1, Sln, Cacng7, Grip1, Ptprn, Slc35f6, Syt8, Dgkd, Nrde2, Frat2, Dnm2, Lrsam1,
Inpp4b, Nmb, Ei24, Enpp1, Irs2, Nlgn1, Rock1, Cav3, Tbc1d20, Kcnrg, Kcnj2, Nppa, Psmd9, Trim28, Clec7a, Kcne3, Grm7, Dpp10, Abca2, Cnr1, Avp, Smo, Ccl2, Umod, Sik1,
Pde4c, Nos1, Epo, Ddx39a, C3, Ipo5, Srebf1, Cacnb2, Pla2g6, Kif5b, Rhoa, Ush1g, Stac3, Erfe, Cfp, Sorbs1, Arhgap44, Rit2, Kcnip1, Igf1, Hc, Ocln, Mfn2, Eprs1, Mapt,
Ehd3, Pex5l, Map2k2, Grik5, Atp1b2, Met, Ppt1, Shisa9, Tgfb3, Sytl4, Tmem181a, Pfkl, Atp2a1, Erp29, Tiam1, Rab3gap1, Alms1, Zpr1, Heph, Kcnip4, Ikbkb, Homer3, Tert, Chrna3, Synj2bp,
Cntn1, Insr, Atp4a, Tspoap1, Rab27b, Myom1, Pkdcc, Aldoa, Cxcl1, Cxcl9, Vmn2r55, F2, C1qtnf2, Agtr2, Rapgef4, Kcnc4, Vmn2r54, Tacr2, Prl7c1, Hrh2, Gstm7, Stxbp1, Cbarp, Cd2ap, Nkx6-1,
Sct, Ppargc1a, Gpr151, Adora1, Fga, Nkain1, Cacna1d, Spink1, Sh3gl1, Mup3, Slc25a22, Erc2, Gas1, Vps35, Phb2, Prkd1, Idh2, Vamp4, Cldn19, Pml, Acvr2a, Klf7, Lyplal1, Grp, Svip,
Cacng5, Icam1, Cd177, Tnfrsf11a, Tac1, Nrxn1, Trim9, Septin8, Ucp2, Cacna1e, Ptpn11, Mmp13, Ehd1, Yipf5, Myo5a, Unc13a, Htr1b, Fgg, Ncdn, Lmbrd1, Ufm1, Abcg1, Rapgef3, Prl7a2, Egf,
Pros1, Sergef, Sirpa, Tnfrsf1b, Tmed2, Ubqln1, Pxk, Gdf9, Ptk2, Camk2n1, Dvl1, Fev, Gsk3b, Ces1g, Rab25, Adam9, Vamp2, Stx1a, Slc43a1, Npy, Il12a, Blk, Prl2c3, Bet1l, Dph3,
Slc7a5, Rab9, Tmed10, Rab3b, Saraf, Mctp2, Htr6, Efcab7, Ier3ip1, Hsd3b3, Bcl2l1, Cplx2, Ston2, Lrrc52, Pclo, Gbp4, Trem2, Iqsec2, Itga2, Tnfrsf1a, Syt12, Chrna4, Cyba, Sri, Gpihbp1,
Or51e2, Nf1, Arfgap1, Jagn1, Dll1, Cacna1c, Grin2d, Pfkfb1, Myh10, Arc, Ren1, Syt5, Mkln1, Npy2r, Prl2c1, Tamalin, Lrp5, Bmp4, Rin3, Bicd1, Rab26, Fgf15, Ces1e, Pink1, Cdkn2a,
Ap2b1, Tmem38b, Npy1r, Rgs7, Aacs, Nlgn3, Maob, Kcnab3, Uts2, Chp2, Cd19, Usp7, Ms4a1, Slc34a1, Glp1r, Dnm3, Spg7, P2ry1, Hsp90aa1, Tmf1, Pla2g10, Neurog1, Mup5, Cacnb3, Hmgb1,
Amigo1, Gm49336, Nfatc3, Pltp, Rhbdf1, Smpd1, Oaz3, Bard1, Tcf7l2, Hk2, Ndel1, Ube2g2, Tlr2, Ace2, Abca8a, Mecp2, Snx9, Atp4b, Fbxo11, Ubash3b, Os9, Cacnb4, Sh3gl2, Lyset, Psmd14,
P2rx7, Mcub, Nod2, Ubqln2, Ptpn14, Lrrc55, Sybu, Dnajc5, Entpd1, Atp7a, Kel, Nr1h4, Prl7a1, Angpt1, Brsk2, Prl5a1, Gpx5, Vamp1, Epha3, Cd74, Masp1, Frat1, Ergic3, Numa1, Gnas,
S100a8, Clec4b1, Sar1b, Sp100, Eipr1, Glrx, Mif, Dync1li1, Septin5, Grk6, Cwh43, Negr1, Btbd9, Prl, Ptgdr2, Rab15, Acsl6, Cldn16, Cck, Pls3, Tmem30a, Foxa2, Slc38a2, Appl1, Sgsm3,
Mapk3, Vmn2r20, Crhr1, Nucb2, Pim1, Mir410, Neo1, Dennd5b, Pla2g4a, Stc1, Dmxl2, Htr3a, Ano6, Nrg1, Cplx4, Fgf21, Pik3r2, Midn, Dctn1, Ube2j1, Ndufaf2, Txn1, Cacna1h, Cacng6, Znrf1,
Afg3l2, Pdcd10, Edem1, Tesc, Sumo1, Dock2, Ect2, Selenok, Wasl, Egfr, Kcnh1, Ccl5, Serpine1, Frmd4a, Usp46, Krt20, Cemip, Uqcc2, Trim46, Pacsin1, Flot1, Ubr5, Atp8a2, Snta1, Abca12,
Igfbp3, Gm28040, Atp1a1, Prl4a1, Cpb2, Grm2, Sirpb1c, Anxa5, Mcu, Trpc6, Kcnb1, Vps18, Edem2, Ywhae, Syt7, Gpm6b, Tnnc1, Slc11a1, Atp9a, Tff2, Mpo, Oprk1, Mctp1, Sirt3, Cry1,
Tomt, Xbp1, Pofut3, Notch1, Cyp4f15, Prrt2, Adcyap1r1, Gapvd1, Slc15a1, Ppp1r12a, Rims3, Sv2b, Apod, Ahsg, Drd2, Ttc39b, Pip5k1c, Rapgef1, Efna5, Tfr2, Cyp27b1, Apela, Prkca, Cd22, Rap1b,
Ghsr, Camk1, Prkg1, Lrrk2, Car7, Siglecf, Rap1gds1, Cd300a, Lgi1, Arln, Lgals3, Abca7, Ehd2, Grm5, Hbp1, Plcg1, Fkbp1a, Stimate, A1cf, C2cd2l, Erln, Itln1, Apbb1, Crbn, Syt4,
Pla2g4e, Mul1, Pdzk1, Psmc1, Apoc2, Pparg, Prom2, Lrat, Prnp, Ice1, Hrh3, Abca13, Asic1, Npr3, Gimap3, Pon1, Akap5, Pram1, Corin, Pgrmc1, Fxyd6, Il10ra, Catsper1, Ang6, Trpc3,
Adcyap1, Rufy3, Adora2b, Itgb1, Ptx3, Adam22, Plcd1, Iqsec3, Adtrp, Dnajc1, Ighe, Peg12, Vegfa, Yjefn3, Ros1, Crh, Pacsin3, Calca, Rabgef1, Ankrd27, Gata2, Golph3l, Coro1a, Stxbp4, Per2,
Plpp4, Fes, Exoc4, Rimbp2, Htr3b, Gpr158, Mlc1, Mettl21c, Erlec1, Actn2, Ucn3, Cry2, Epb41, Prl8a6, Lrrc8a, Htr2c, Cdh2, Fermt1, Syt17, Mlxipl, Colec10, Vamp3, Ston1, Wnt7a, Kcnc2,
Spag5, Taco1, Cln3, Arf6, Ahi1, Akap6, Adora3, Cyp2j5, Syt6, Rab29, Fxyd3, Cblb, Slc30a6, Casq2, Ccr1, Grin2c, Rgs9, Pik3c2a, Hyal2, Cd38, Mdfic, Rab4a, Pacsin2, Fgf12, Mylk2,
Oas2, Syt15, Foxf1, Cplx1, Lypd11, Git2, Kcnj1, Il2rg, Il12b, Shisa5, Stim1, Vip, Mapk14, Map3k7, Cldn10, Grin1, Hif1a, Itsn1, Fcer1g, Hip1, Il15ra, Bag3, Brca1, Rgs4, Glud1,
Rdx, Fbxl20, Map4k4, Rbm4, Tbc1d4, Rtn4, Il1b, Rpl36, Clock, Baiap3, Reep1, Grik1, Eny2, Coa8, Zp3, Tifab, Wfs1, Ywhab, Atpsckmt, Fcnb, Slc17a7, Ehd4, Prl3b1, Tsc2, Best1,
Sec24a, Ghrh, Gnao1, Camk1d, Lif, Bcl2, Pld3, Oprm1, Magi2, Apbb3, Pitpnm2, Ntrk2, Cacna1f, Pde4d, Kcne5, Xpo1, Gnb2, Tspan18, Kalrn, Lamtor1, Slc26a9, Insig1, Lcp1, Hpca, Grb10,
Sh2b2, Ecrg4, Rims2, Pip4p2, Clasp1, Gck, Ttn, Atad1, Nell2, Tacr1, Tac4, Alox12b, Cdk16, Rps6kb1, Psen2, Atp2c1, Erc1, Birc5, Fxyd4, Bak1, Homer1, Eppin, Jph3, Grm8, Prkg2,
Clip3, Casr, Psmc5, Arl6ip1, Ifng, Ppid, Grem1, Chrna6, Prkce, Slc12a2, Inpp5f, Tenm1, Xcl1, Ankrd13b, Kcne2, Tlr9, Tmem53, Bcr, Ffar4, Hspa1a, Kdm5b, Slc26a4, Prkaa1, Vegfc, Mylk,
Tnf, Stxbp5, Stk11, Rala, Slc25a4, Creb3, Srcin1, Ptafr, Pycard, Myo5b, Prepl, Sstr5, Oaz1, Ighm, Stx11, Lpl, Ap2m1, Yrdc, Dbn1, Kcna2, Plk2, Gcg, Uchl5, Lipg, Sirt7,
Synj1, Kcnip3, Ffar2, Kif20b, Iqsec1, Htr1a, Gsg1l, Glul, Shh, Mical1, Tmem132a, Nos3, Pkd2, Prkar1b, Myc, Slmap, Ces1f, Nkx2-5, Diaph1, Cdh13, Septin1, Slc43a2, Fto, C1qtnf3, Ankrd13d,
Sar1a, Rab8a, Spi1, Nefh, Popdc1, Srrm3, Aqp2, Gpr18, Smad4, Mtnr1b, Aimp1, Agt, Atp2b4, Lrrc26, Ezr, Sdcbp, Apoe, Nipsnap2, Nnat, Irs1, Cacna1g, Adipor2, Mpv17l, Nkain2, Nedd4l,
Itgb2l, Ubac2, Cxcl10, Nr1d1, Ckap5, Rims4, Rab3d, Dmap1, Rangrf, Akap8l, Bcap31, Unc13b, Wnk3, Gimap5, G6pd2, Nedd4, Ran, Fam76b, Pcnt, Rab11a, Slc25a12, Gclc, Mchr1, Grin2a, Stx4a,
Ptgs2, Rac2, Rangap1, Oga, Sirpb1b, Camk2a, Snx27, Ywhaq, Pdgfrb, Dcx, Rab27a, Homer2, Ghrhr, Itgav, Scrn1, F2rl1, Inhbb, Thoc5, Tmem38a, Kcna1, Aspscr1, Atf4, Slc9a3, Anp32b, Scn1b,
Dgkq, Syt2, Acsl5, Psen1, Dynlt2b, Abcb11, Pou4f2, Bsg, Siglece, Arg1, Bsn, Rnasel, Pirt, Lypd10, Iws1, Hck, Esr1, Hmgn3, Gip, Mfge8, Tmc1, Avpr1a, Kcng3, Snx3, Ednra,
Ttc21b, Prkn, Myh9, Psmd8, Prkcz, Rab33b, Rfx6, Chchd4, Actb, Snap91, Stx1b, Stxbp5l, Ptpn23, Sgip1, Cadps, Angptl4, Edn3, Anxa1, Atxn2, Trim58, Sstr4, Abcc9, Pdcd6ip, Rnf220, Rab5c,
Adra2a, Cdk5r1, Siglech, Calm2, Hnf1a, Tgm2, Tlr4, Prss8, Map1b, Oxt, Iscu, Adra2c, Tpcn2, Derl3, Dysf, Ccl19, P2ry2, 1700009N14Rik, Prkaca, Tmx1, Hmga2, Gata1, Dhrs7c, Atp2a2, C1qtnf1,
Ceacam1, Ptpn22, Gas6, Ntsr1, Rcvrn, Mbtps1, Apoc3, Hcar2, Psmd12, Nutf2, Vps4a, Prkci, Acsl1, Ptger2, Osbp, Slc38a3, Tpr, Slc30a1, Trdn, Bmp2k, P2rx5, Ucn, Gprc6a, Pcsk1, Xrcc4,
Wdr54, Ldlrap1, Dlg4, Ak1, Rack1, Vmn2r80, Cd160, Slc25a5, Rab3c, Gps2, Eepd1, Ighg3, Cacna2d1, Crhr2, Fgf13, P2rx4, Psmd2, Zc3h12a, Pla2g3, Kcnf1, Atp2c2, Isl1, Nr3c1, Kcng4, Dhx9,
Map2, Repin1, Adcy8, Sfrp4, Vdr, Il13ra2, Hap1, Cxcr3, Sftpd, Nat8l, Scarb1, Arhgef11, Apoa1, Pfkfb2, P2ry4, Xpo4, Abcg4, P2ry12, Ank2, Per1, Pld4, Masp2, Pcm1, Exoc2, Cacna1b,
Bok, Cacng2, Hdac3, Nadk, Atg3, G6pc2, Hnrnpm, Best3, Ighg1, Ada, Myo6, Wnt3a, Sftpa1, Azin1, Gpr143, Srebf2, Tacr3, Setd2, Il16, Wdr41, Khdrbs1, Prl2b1, Cnksr3, Alox5, Foxo1,
Trpc1, Arhgef7, Crhbp, Nkain4, Rubcn, Arap1, Cnih2, Slc17a8, Dapk1, Rab21, Ccr7, Agrn, Fgf14, Grin2b, Septin2, Rab11fip1, Akt3, Ppfia2, Crebl2, Cd84, Kif3a, Opn3, Hgs, Psmc4, Gria1,
Lpar3, Nkain3, Mmp9, Cnn2, Ptpn6, Rest, Hip1r, Sirpb1a, Kiss1r, Ptprc, Pea15a, Ppia, Rgn, Il11, Ankrd1, Gal, Tnk2, Fndc1, C2cd5, Fgb, Prkcg, Nr1h2, Abhd17a, Dnajc13, Piwil4,
Map2k1, Cep131, Fmr1, Numb, Nf2, Scrib, Atp1b1, Bmal1, Dmd, Chrnb2, Chrna7, Psmd11, Galr1, Trpv1, Ffar1, Fcgr3, Prl8a8, Anxa2, Trib3, Hamp2, Pax8, Kcnc1, Pnkd, Tspan13, Kmo,
Irak1, Rap1a, Stam, Rnf216, Wnk4, Clasp2, Syt1, Ubr3, Rab11b, S100a1, Fam3d, Sh3gl3, Sv2a, Stk39, Ppp3ca, Ripor1, Abl1, Adcy5, Abcb1b, Kcnk9, Snap23, Cabp1, Vamp8, Ncbp2, Camp,
Rgcc, Pde8b, Syt3, Pde4b, Abr, Slc18a2, Atg5, Ppm1a, Prl2c2, Smcr8, Noc4l, Scnn1b, Tardbp, Runx1, Necab2, B2m, Picalm, Myb, Rph3a, Nr4a3, Cbl, Rxra, Hcls1, Cartpt, Lypla1,
Car2, Fcgr2b, Snx4, Stac2, Cdc42, Ins2, Hrc, Mrgpre, Fabp5, Thbs1, Gnai2, Gpr68, Sele, Ctnnd1, Ndfip2, Cntf, Ang, Cpsf6, Prl2c5, Psmd7, Ms4a2, Calm3, Plaa, Atp8a1, Hmox1,
Tcirg1, Asic2, Sox4, Ranbp2, Micu3, Cpt1a, Ctnnb1, Kcnq1, Drd4, Cd36, Gjc2, Slc18a3, Upk3b, Pnoc, Dnajc6, Axl, Cers1, Bax, Rbp4, Borcs5, Pld1, Mff, Cd209b, Acsl4, Zdhhc2,
Sytl2, Slc25a23, Cldn3, Tor1a, Snx12, Rhoq, Ank3, Uaca, Pawr, Rint1, Abcc8, Nherf1, Cadps2, Dspp, Slc2a2, Lpcat3, Sox11, Bmp6, Htr1d, Rtn2, Zic1, Efhb, Kcnh2, Ggcx, Add1,
Sphk2, Cttnbp2nl, Tulp1, Drd3, Prl3c1, Rab31, Cd300lf, Pck2, Dpysl2, Apln, Ptk2b, Wnk1, Ces1a, Slc9a6, Mex3b, Siva1, Lrpap1, Tmem168, Fyn, Orai1, Hmgcr, Erbb3, Hfe, Arl6ip5, Gripap1,
Rph3al, Adora2a, Ildr1, Stap1, Syt9, Ang4, Scfd1, Mink1, Gopc, Kcnc3, Rasgrf2, Strit1, Nckap1l, Vps4b, Nfe2l2, Sncaip, Vmn2r22, Tek, Oaz2, Wnt5a, Syn1, Slc8a1, Reep2, Mib2, Flna,
Ahcyl1, G6pdx, Kcnj6, Prl3d2, Sidt2, Letmd1, Emd, Rab3a, Stim2, Znrf2, Stat3, Stx18, Capn10, Cfl1, Tgs1, Lrrtm2, Myrip, Ppp3r2, Stxbp2, Cldn2, Slc25a27, Calhm1, Scn3b, Cdk1, Pomc,
Mrln, Plcg2, Clcf1, Thoc2, Src, Tmbim6, Rabep1, Ptprm, Prkcd, Myt1, Ckmt1, Lcn2, Vac14, Ppm1f, Ankfy1, Mbl1, Pde1c, Rbm10, Triap1, Ap2a1, Cebpb, Nus1, Slc31a2, Arhgdia, C9orf72,
Nlrp6, Pard6a, Vmn2r53, Oprd1, Trpm5, Slc1a2, Inhba, Cela2a, Abcb1a, Slc18a1, Pllp, Ica1l, Dnm1, Epn2, Tspo, Atg7, Vps28, Zfp13, Ghrl, Sod1, Ccr1l1, Fzd9, Foxl2, Ica1, Clu,
Arfip1, Cacnb1, Pcsk9, Atp13a2, Alkbh5, Bin1, Ptger1, Snph, Atp8b1, Pfkm, Ighg2b, Thy1, Aoc3, Il2rb, Dlg1, Clcn2, Cd151, Hyal3, Mir130a, Selenot, Ptger3, Rab11fip5, Slc16a1, Pik3cg, Slc36a2,
Calm1, Adrm1, Prrt1, Cxcl12, Abca3, Gpc3, Dmpk, Ptprj, Bpifa5, Trpv3, Edn2, Edn1, Fasl, Pyy, Chga, Prap1, Scg5, Cd47, Rac1, Hcn1, Rab4b, Nup62, Pask, Dnm1l, Lman2,
Klf15, Rsad2, Mdm2, P2rx1, Stxbp3, Syt13, Syk, Vmp1, Sphk1, Doc2g, Ang2, Vps11, Creb1, Gnaz, Fgfr4, Slc30a8, Trpv2, Sirt4, Pla2g5, Naxe, Pot1b, Vtn, Psmc3, Cdh1, Ywhah,
Nr3c2, Arv1, Kcnj11, Jak3, Prkcq, Cx3cl1, Vdac1, Prl2a1, Dpp6, Nol3, Spx, Lgi3, Tmc2, Ric1, Caly, Plk3, Rap1gap, Tnnt2, Mertk, Ppp3r1, Pick1, F2rl3, Ighg2c, Pard3, Apoa4,
Tgfb1, Mtnr1a, Bad, Ctdspl2, Htr2a, Sh3glb1, Mtor, Rptor, Cacng8, Fxyd1, Slc26a6, Htr7, Ahr, Osm, Osbpl6, Trpc4, Zdhhc8, Prkcb, Vmn2r56, Ncs1, Pou5f1, Tub, Sh3tc2, Ndrg4, Hadh,
Gh, Ccn3, Fgr, Lhcgr, Cd4, Snap29, Vmn2r81, Gpr39, Cd63, Rufy1, Stom, Tmem102, Epha5, Slc8b1, Trpm2, Dab2, Gja5, Ptpn3, Mir200a, Hnf4a, Il15, Cnst, Tmem14a, Oprl1, Angptl3,
Rspo1, Sncg, Smap1, Snca, Chrm5, Scn10a, Adrb1, Npsr1, Pkig, Tgfb2, Il13, Azin2, Slc26a5, Il1rn, Reln, Gsk3a, C1qtnf12, Usp2, Rfx3, Pofut4, Wdr44, Jak2, Kcnn2, Il4, Lrp1,
Plp1, Actg1, Osr1, Adipoq, Inpp5k, Tcaf1, Sdc4, Prelid1, Gdnf, Mup1, Gsto1, Rab8b, S100a10, Slamf1, Cacng3, Arhgef5, Gnai1, Tmem184a, Cxcr4, Cracr2a, Nmu, Neu3, F2r, Calr, Fabp3,
Atp2b2, Sco1, Sec24b, Fez1, Nr1h3, Fpr2, Scp2, Mavs, Sestd1, Pdpk1, Mtmr4, Rab23, P2rx2, Osbpl8, C2, Sdhd, Mapk8, Fxyd5, Fxyd7, Abcb4, Doc2a, Ifnb1, Fxyd2, Mapk9, Vmn2r21,
Braf, Trat1, Sv2c, Itgb2, Mc5r, Rab2b, Hsd3b6, Golph3, Rhbdd1, Prl3d1, Abca5, Epb41l1, Cltrn, Gpr27, Serpine2, Sdc1, Aplnr, Sirt2, Kcnk3, Lgals9, Mllt6, Alox15, Nup214, Sirt6, Smpd3,
Zdhhc7, Ensa, Zfas1, Atp1b3, Aqp1, Rhbdf2, Cckar, Asph, Rims1, Commd1, Psmc2, Gipr, Ptgs1, Lyar, Ppp1r9a, Rasl2-9, Rasa1, Chp1, Grm6, Fgf10, Cyp19a1, Spg11, Lrrc38, H1f1, Nfkb1,
Kcns1, Hm629797, Fgf23, Cd200, Bmp2, Nkx3-1, Epm2a, Scamp5, Trf, Gpd1l, Tbc1d1, Arrb1, Kcnmb1, Nos2, Retn, Hk1, Nfkbia, Lrrtm1, Pid1, Gpr35, Ffar3, Map2k6, Msn, Mup2, Nmur1,
Drd1, Vsnl1, Serp1, P3h1, Cyp51, Atp2b1, Slc6a1, Kctd7, Vapa, Camk4, Yes1, Hamp, Bglap, Rnf139, Apoc1, Syne1, Fkbp1b, Akt2, Rbm22, Aldh7a1, Dbi, Oxct1, Lipc, Il6, Dnaja1,
Septin4, Neurod1, Idua, Colec11, Furin, Kcnip2, Oxtr, Abca1, Washc1, Mib1, Selenon, Efnb2, Gabbr1, Prl6a1, Vmn2r23, Tprg1l, Rnf34, Fis1, Sfn, Gfap, Rufy4, Ryr2, Nherf2, Dync1h1, Pten,
B3gat3, Eef2k, Myo18a, Ifi27, Tmem97, Ppp3cb, Jph4, Tm7sf3, Rem1, Pld2, Kcne1, Napb, Ptprn2, Unc13d, Mef2a, Dkk1, Rhbdd3, Dynll1, Gli3, Abat, Prl7d1, Rab5a, Git1, Rgs2, Syngr3,
Ap1g1, Nr0b2, Cacna1i, Sptbn4, Nup153, Slc7a11, Pde3b, Bglap2, Snx33, Mbl2, Rab37, Gper1, Smim43, Psmd1, Casp3, Acsl3, Bpifa1, Cckbr, Sgk1, Pik3r1, Kcng1, Ccl21a, Snf8, Chd7, D6Wsu163e,
Hsp90ab1, Npy5r, Zfand1, Bdkrb1, Ace, Uhmk1, Gpld1, Akt1, Csprs, Chmp2a, Pdx1, Pla2g7, Cdk5, Trh, Fcgr1, Ins1, Lyn, Atp1a2, Il1rapl1, Lilra5, Jsrp1, Fgfr1, Cryaa, Cspg5, Pgap1,
Prtn3, Mtmr2, Stac, Hdac1, Grin3b, Zbed6, Tcp11, Grk2, Psmd13, Plcb4, Atp5pf, Mup4, Ppp3cc, Arhgap21, Tbc1d5, Ankrd13a, Arrb2, Lrp2, Casq1, Lpar1, Il1a, Scn2b, Gab2, Chrm1, Ptch1,
Tfap2b, Ptpn5, Arhgap8, Cplx3, Hhex, Wwp2, Cyfip1, Il4ra, Kcng2, Vmn2r19, Rasl10b, Pim3, Pfn2, Exph5, Fhl1, Mpc2, Ucn2, Park7, Pofut2, Ptpn1, Vmn2r24, Wls, Cd5l, Mup11, Npvf,
Nolc1, Arpc3, Nek4, Slc6a4, Nsun2, Snap25, Spp1, Wipf1, Jup, Gnaq, Rasgrf1, Dtnbp1, Psmd3, Erbb4, P2ry6, Cask, Pkia, Actn4, App, Tnfsf11, Cav1, Kcnk16, Cacng1, Kcns2, Scn5a,
Gja1, Sorl1, Prl7b1, Npff, Ccdc32, Stc2, Arf1, Kcnn4, Yod1, Madd, Fcrl5, Rab5b, Cnih3, Ntf3, Cacna1a, Ppp1cc, Prr5l, Csk, Lepr, Slc30a3, Pcp4, Tspan7, Susd4, Wnk2, Zfp384,
Camk2d, Ptpmt1, Fbxo45, S100a9, Akap1, Ccl3, Nup54, Cxadr, Ngf, Ctss, Lamp1, Ophn1, Psmc6, Scn4b, Slc35d3, Acvr1c, Mef2c, Sirt1, Cd14, Aak1, Ppard, Atp5if1, Arg2, Rab34, Nlgn2,
Hsd3b2, Rab7, Trpm4, Map1lc3b, Cep290, Prpf4b, Slc10a4, Appl2, Doc2b, Ptger4, Cryab, Cdk5r2, Ostn, Slc9b2, Syt10, Syt11, Chmp3, Fcer1a, Slc4a8, Nsf, Il10, Pln, Kcna5, Calml3, Itgb3,
Cplane2, Gramd2a, Lbp, Fam170a, Derl2, Pdgfb, Ep300, Mapk1, Ang5, Reep6, Lep, Lime1, Ptges, Kcnab2, Ier3, Apoa2, Pth, Ncoa6
